GO term: low-density lipoprotein particle receptor binding
Species: Danio rerio
Database: Gene Ontology annotations
Description: Binding to a low-density lipoprotein receptor.
Identifier: GO:0050750
Synonyms: LDL receptor binding; low-density lipoprotein receptor binding
Parent terms: is a lipoprotein particle receptor binding
Aspect: molecular function
Evidence codes: IBA biological aspect of ancestor; IEA electronic annotation; ISS sequence or structural similarity

Genes annotated directly (5):
- apoba (apolipoprotein Ba): enables, IBA
- apobb.1 (apolipoprotein Bb, tandem duplicate 1): enables, IBA
- apobb.2 (apolipoprotein Bb, tandem duplicate 2): enables, IBA
- apoeb (apolipoprotein Eb): enables, ISS
- lrpap1 (low density lipoprotein receptor-related protein associated protein 1): enables, IEA
